Gene set: deoxyribonucleotide metabolic process (GO:0009262)
Species: Caenorhabditis elegans
Database: WormEnrichr library GO Biological Process AutoRIF
Set type: genes linked to the term through PubMed papers that mention both

Genes (11):
- ndx-1 (Putative nudix hydrolase 1)
- chk-2 (Serine/threonine-protein kinase chk-2)
- ndx-2 (Putative nudix hydrolase 2)
- clk-2 (Telomere length regulation protein clk-2)
- glc-1 (Glutamate-gated chloride channel alpha)
- egl-1 (Programmed cell death activator egl-1)
- nstp-10 (GDP-fucose transporter;Sugar phosphate transporter domain-containing protein)
- ndx-4 (Bis(5'-nucleosyl)-tetraphosphatase)
- xpa-1 (XPA C-terminal domain-containing protein)
- mcp-1 (GDP-D-glucose phosphorylase 1)
- ced-9 (Apoptosis regulator ced-9)
